Organism: Macaca mulatta
Source: Gene Ontology annotations
Aspect: molecular function
Evidence codes: IBA biological aspect of ancestor; IEA electronic annotation

Genes annotated directly (1):
- AGMO: enables, IEA; IBA

GO term: glyceryl-ether monooxygenase activity
Catalysis of the reaction: 1-alkyl-sn-glycerol + O2 + (tetrahydrobiopterin/tetrahydropteridine) = 1-hydroxyalkyl-sn-glycerol + H2O + (dihydrobiopterin/dihydropteridine).
Identifier: GO:0050479
Parent terms: is a oxidoreductase activity, acting on paired donors, with incorporation or reduction of molecular oxygen, reduced pteridine as one donor, and incorporation of one atom of oxygen
